# lepromatous leprosy

Organism: Homo sapiens
Source: Harmonizome dataset DISEASES Text-mining Gene-Disease Association Evidence Scores
Set type: disease
Association: gene-disease associations from automated text-mining of biomedical literature
Measurement: association by text-mining

A leprosy that results in early cutaneous lesions which consist of pale macules that are small, diffuse, and symmetric. This form of leprosy is characterized by hypoesthesia over extensor surfaces of the distal extremities, alopecia affecting lateral aspects of the eyebrows, saddle-nose deformity and oral lepromas. (Human Disease Ontology, DOID_10887)

Genes (87):
- MLLT1 (MLLT1 super elongation complex subunit)
- IL2 (interleukin 2)
- SDHD (succinate dehydrogenase complex subunit D)
- IL12RB2 (interleukin 12 receptor subunit beta 2)
- LSR (lipolysis stimulated lipoprotein receptor)
- CD79A (CD79a molecule)
- TLR2 (toll like receptor 2)
- ARHGAP44 (Rho GTPase activating protein 44)
- NELFCD (negative elongation factor complex member C/D)
- CD4 (CD4 molecule)
- LYZ (lysozyme)
- HLA-DRB1 (major histocompatibility complex, class II, DR beta 1)
- CORO1A (coronin 1A)
- HSPD1 (heat shock protein family D (Hsp60) member 1)
- SLAMF1 (signaling lymphocytic activation molecule family member 1)
- QRSL1 (glutaminyl-tRNA amidotransferase subunit QRSL1)
- ALB (albumin)
- TNF (tumor necrosis factor)
- PEX3 (peroxisomal biogenesis factor 3)
- FCN1 (ficolin 1)
- IL10 (interleukin 10)
- KIR2DL1 (killer cell immunoglobulin like receptor, two Ig domains and long cytoplasmic tail 1)
- IL2RA (interleukin 2 receptor subunit alpha)
- IFNGR1 (interferon gamma receptor 1)
- CD80 (CD80 molecule)
- DEFB103B (defensin beta 103B)
- TOLLIP (toll interacting protein)
- IL1B (interleukin 1 beta)
- PEX2 (peroxisomal biogenesis factor 2)
- MBL2 (mannose binding lectin 2)
- C1QTNF5 (C1q and TNF related 5)
- PLIN2 (perilipin 2)
- ALPG (alkaline phosphatase, germ cell)
- FCN3 (ficolin 3)
- ALPP (alkaline phosphatase, placental)
- ALPL (alkaline phosphatase, biomineralization associated)
- ACP3 (acid phosphatase 3)
- ICAM1 (intercellular adhesion molecule 1)
- HLA-A (major histocompatibility complex, class I, A)
- HLA-DQA1 (major histocompatibility complex, class II, DQ alpha 1)
- CD1B (CD1b molecule)
- SAA1 (serum amyloid A1)
- FCN2 (ficolin 2)
- CXCL10 (C-X-C motif chemokine ligand 10)
- CRP (C-reactive protein)
- BCHE (butyrylcholinesterase)
- HLA-DRB4 (major histocompatibility complex, class II, DR beta 4)
- HSPE1 (heat shock protein family E (Hsp10) member 1)
- GNG8 (G protein subunit gamma 8)
- RNF112 (ring finger protein 112)
- HLA-DRB5 (major histocompatibility complex, class II, DR beta 5)
- LDHA (lactate dehydrogenase A)
- LEP (leptin)
- MASP2 (MBL associated serine protease 2)
- PPP1R14A (protein phosphatase 1 regulatory inhibitor subunit 14A)
- KIR2DL2 (killer cell immunoglobulin like receptor, two Ig domains and long cytoplasmic tail 2)
- ITGAX (integrin subunit alpha X)
- CD3D (CD3 delta subunit of T-cell receptor complex)
- RORC (RAR related orphan receptor C)
- IL12RB1 (interleukin 12 receptor subunit beta 1)
- TGFB1 (transforming growth factor beta 1)
- S100A10 (S100 calcium binding protein A10)
- IL31 (interleukin 31)
- LTF (lactotransferrin)
- IL12B (interleukin 12B)
- HLA-DQB3 (major histocompatibility complex, class II, DQ beta 3)
- CD68 (CD68 molecule)
- DEFB1 (defensin beta 1)
- FOXP3 (forkhead box P3)
- KIR2DL3 (killer cell immunoglobulin like receptor, two Ig domains and long cytoplasmic tail 3)
- LTA (lymphotoxin alpha)
- SHMT1 (serine hydroxymethyltransferase 1)
- CD8B (CD8 subunit beta)
- GLB1 (galactosidase beta 1)
- KIR3DL2 (killer cell immunoglobulin like receptor, three Ig domains and long cytoplasmic tail 2)
- GUSB (glucuronidase beta)
- LDHC (lactate dehydrogenase C)
- PLIN1 (perilipin 1)
- KRT16 (keratin 16)
- TLR6 (toll like receptor 6)
- HLA-C (major histocompatibility complex, class I, C)
- PRRC2A (proline rich coiled-coil 2A)
- LDHB (lactate dehydrogenase B)
- CD2 (CD2 molecule)
- S100A12 (S100 calcium binding protein A12)
- SLC25A16 (solute carrier family 25 member 16)
- TF (transferrin)
